Organism: Homo sapiens
Source: Probes & Drugs

Targets (4):
- PTGER1 (prostaglandin E receptor 1): biochemical pActivity 4.35
- PTGER2 (prostaglandin E receptor 2): biochemical pActivity 8.1
- PTGER3 (prostaglandin E receptor 3): biochemical pActivity 5.85
- PTGER4 (prostaglandin E receptor 4): biochemical pActivity 5.55

Compound: PD082297
